Organism: Homo sapiens
Source: Enrichr library Rare Diseases AutoRIF Gene Lists
Set type: genes associated with a disease
Resource: https://amp.pharm.mssm.edu/geneshot/

Genes (41):
- ASXL1 (ASXL transcriptional regulator 1)
- UBC (ubiquitin C)
- PGR (progesterone receptor)
- ARID1A (AT-rich interaction domain 1A)
- CDKN2A (cyclin dependent kinase inhibitor 2A)
- PTPN11 (protein tyrosine phosphatase non-receptor type 11)
- NSD1 (nuclear receptor binding SET domain protein 1)
- CHD8 (chromodomain helicase DNA binding protein 8)
- DNMT3A (DNA methyltransferase 3 alpha)
- SCD (stearoyl-CoA desaturase)
- NUP98 (nucleoporin 98 and 96 precursor)
- TP53 (tumor protein p53)
- CTTNBP2 (cortactin binding protein 2)
- IGFBP3 (insulin like growth factor binding protein 3)
- NKX2-1 (NK2 homeobox 1)
- CREBBP (CREB binding lysine acetyltransferase)
- CBL (Cbl proto-oncogene)
- NFIX (nuclear factor I X)
- ACTB (actin beta)
- KRAS (KRas proto-oncogene, GTPase)
- EP300 (EP300 lysine acetyltransferase)
- KDM3B (lysine demethylase 3B)
- NF1 (neurofibromin 1)
- TYK2 (tyrosine kinase 2)
- EZH2 (enhancer of zeste 2 polycomb repressive complex 2 subunit)
- MEN1 (menin 1)
- PNPLA8 (patatin like domain 8, phospholipase A2)
- NRCAM (neuronal cell adhesion molecule)
- SUZ12 (SUZ12 polycomb repressive complex 2 subunit)
- TRIO (trio Rho guanine nucleotide exchange factor)
- CPM (carboxypeptidase M)
- EED (embryonic ectoderm development)
- SETD2 (SET domain containing 2, histone lysine methyltransferase)
- DICER1 (dicer 1, ribonuclease III)
- ZP3 (zona pellucida glycoprotein 3)
- POMC (proopiomelanocortin)
- CUL1 (cullin 1)
- EZH1 (enhancer of zeste 1 polycomb repressive complex 2 subunit)
- MFN2 (mitofusin 2)
- H1-4 (H1.4 linker histone, cluster member)
- GPC3 (glypican 3)

Gene list: Weaver syndrome
